# glomerulus development

Organism: Danio rerio
Source: FishEnrichr library Phenotype GeneRIF Predicted zscore
Set type: genes predicted for the term from their co-expression with genes already linked to it

Genes (66):
ahctf1, aspm, aurka, buc, ca15b, caprin2, cdh1, cdt1, creb3l2, crispld2, ctnna1, cxcl18b, disp1, dnmt1, dock1, dpt, dtl, egr1, epcam, fgfr1a, flii, fn1b, foxc1b, gas2l3, irag2,
itgav, itpr3, jdp2b, jmjd6, kif11, kif7, klf4, lama5, ltbp3, mcu, mid1ip1l, mpeg1.1, mvp, myh9a, mylipa, ncapd2, ninl, nus1, pak4, pard6gb, pdgfrb, plxnb2a.1, prdm5, prkci, rab8a,
sass6, sdc4, slc25a25a, sox19b, spry4, st14a, stat3, stat6, svep1, tjp3, tnpo2a, top2a, tpcn2, ubr3, urb2, vegfaa
